Compound: OTILONIUM
Species: Homo sapiens
Database: Probes & Drugs

Targets (43):
- ADRA2B (adrenoceptor alpha 2B): biochemical pActivity 5.54
- DRD3 (dopamine receptor D3): biochemical pActivity 5.7
- NR3C1 (nuclear receptor subfamily 3 group C member 1): biochemical pActivity 4.96
- SLC6A3 (solute carrier family 6 member 3): biochemical pActivity 5.36
- HTR2B (5-hydroxytryptamine receptor 2B): biochemical pActivity 6.15; cellular pActivity 5.22
- KMT2A (lysine methyltransferase 2A): biochemical pActivity 4.3
- ADRA1A (adrenoceptor alpha 1A): cellular pActivity 4.92
- ADRA2C (adrenoceptor alpha 2C): biochemical pActivity 5.09
- HTR2C (5-hydroxytryptamine receptor 2C): biochemical pActivity 5.96
- SLC29A1 (solute carrier family 29 member 1 (Augustine blood group)): biochemical pActivity 4.77
- ADORA2A (adenosine A2a receptor): biochemical pActivity 5.28
- CHRM1 (cholinergic receptor muscarinic 1): biochemical pActivity 5.89
- PTGS1 (prostaglandin-endoperoxide synthase 1): biochemical pActivity 4.85
- CHRM2 (cholinergic receptor muscarinic 2): cellular pActivity 4.8
- CACNA1C (calcium voltage-gated channel subunit alpha1 C): biochemical pActivity 4.8
- PDE4D (phosphodiesterase 4D): biochemical pActivity 5.6
- AVPR2 (arginine vasopressin receptor 2): biochemical pActivity 5.0
- HTR1A (5-hydroxytryptamine receptor 1A): cellular pActivity 4.96
- NR1I2 (nuclear receptor subfamily 1 group I member 2): biochemical pActivity 4.86
- SLC6A2 (solute carrier family 6 member 2): biochemical pActivity 5.48
- HTR2A (5-hydroxytryptamine receptor 2A): cellular pActivity 5.41
- PDE3A (phosphodiesterase 3A): biochemical pActivity 4.7
- ADORA3 (adenosine A3 receptor): biochemical pActivity 5.28
- ADRB2 (adrenoceptor beta 2): biochemical pActivity 4.96
- DRD2 (dopamine receptor D2): biochemical pActivity 5.37
- PGR (progesterone receptor): biochemical pActivity 5.16
- HRH1 (histamine receptor H1): biochemical pActivity 4.72
- CNR1 (cannabinoid receptor 1): cellular pActivity 4.72
- SLC6A4 (solute carrier family 6 member 4): biochemical pActivity 6.04
- ADRB1 (adrenoceptor beta 1): biochemical pActivity 4.96
- AGTR1 (angiotensin II receptor type 1): biochemical pActivity 4.7
- GHSR (growth hormone secretagogue receptor): biochemical pActivity 5.12
- NPY1R (neuropeptide Y receptor Y1): biochemical pActivity 5.0
- MC3R (melanocortin 3 receptor): biochemical pActivity 5.29
- FFP: biochemical pActivity 4.4
- KCNH2 (potassium voltage-gated channel subfamily H member 2): biochemical pActivity 6.18
- OPRK1 (opioid receptor kappa 1): biochemical pActivity 5.47
- AR (androgen receptor): biochemical pActivity 4.72
- OPRD1 (opioid receptor delta 1): biochemical pActivity 4.54
- CHRM3 (cholinergic receptor muscarinic 3): biochemical pActivity 5.77
- HRH3 (histamine receptor H3): biochemical pActivity 4.77
- MLNR (motilin receptor): biochemical pActivity 5.24
- AVPR1A (arginine vasopressin receptor 1A): biochemical pActivity 4.89
